Organism: Mus musculus
Source: MouseCyc, ConsensusPathDB

Genes (2):
- Atp7a (ATPase, copper transporting, alpha polypeptide)
- Atp7b (ATPase, copper transporting, beta polypeptide)

Pathway: copper transport II
